# GO0034707 chloride channel complex

Organism: Homo sapiens
Source: miEAA, miRWalk GO mature

microRNAs (35):
hsa-let-7a-5p hsa-miR-106b-3p hsa-miR-10a-3p hsa-miR-10a-5p hsa-miR-122-5p hsa-miR-124-3p hsa-miR-125b-5p hsa-miR-1260b hsa-miR-1296-5p hsa-miR-130b-3p hsa-miR-132-3p hsa-miR-142-3p hsa-miR-155-5p hsa-miR-182-5p hsa-miR-183-3p hsa-miR-186-5p hsa-miR-18a-3p hsa-miR-192-5p hsa-miR-193b-3p hsa-miR-196b-5p hsa-miR-197-3p hsa-miR-221-3p hsa-miR-25-3p hsa-miR-26a-5p hsa-miR-26b-5p
hsa-miR-32-5p hsa-miR-335-5p hsa-miR-3620-3p hsa-miR-378c hsa-miR-433-3p hsa-miR-484 hsa-miR-509-3p hsa-miR-615-3p hsa-miR-92a-3p hsa-miR-98-5p
